# SERF2

Organism: Homo sapiens
Source: miEAA, miRTarBase mature

microRNAs (44):
hsa-let-7e-5p, hsa-miR-106a-5p, hsa-miR-106b-5p, hsa-miR-1304-3p, hsa-miR-150-5p, hsa-miR-17-5p, hsa-miR-186-3p, hsa-miR-20a-5p, hsa-miR-20b-5p, hsa-miR-302a-3p, hsa-miR-302b-3p, hsa-miR-302c-3p, hsa-miR-302d-3p, hsa-miR-302e, hsa-miR-3160-5p, hsa-miR-372-3p, hsa-miR-373-3p, hsa-miR-449b-3p, hsa-miR-4695-3p, hsa-miR-4731-5p, hsa-miR-4772-3p, hsa-miR-498-5p, hsa-miR-5089-5p, hsa-miR-512-3p, hsa-miR-519d-3p,
hsa-miR-520a-3p, hsa-miR-520b-3p, hsa-miR-520c-3p, hsa-miR-520d-3p, hsa-miR-520e-3p, hsa-miR-520g-3p, hsa-miR-520h, hsa-miR-526b-3p, hsa-miR-5589-5p, hsa-miR-619-5p, hsa-miR-6506-5p, hsa-miR-6728-3p, hsa-miR-6736-3p, hsa-miR-6787-3p, hsa-miR-6807-5p, hsa-miR-6866-5p, hsa-miR-6890-3p, hsa-miR-877-5p, hsa-miR-93-5p
